KLC4
Homo sapiens, Enrichr library BioPlex 2017

Set type: proteins that physically interact with the named protein or belong to its complex
Resource: http://bioplex.hms.harvard.edu/

Genes (11):
AZIN1, CHRNA9, COG6, KIF2B, KLC1, KPTN, MYCL, NUP43, SYNE4, TRAK2, TRIP6
